Organism: Homo sapiens
Source: Enrichr library Rummagene kinases
Set type: gene sets mined from supplementary tables of open-access papers
Resource: https://rummagene.com/

Genes (1115):
ILKAP, LYRM7, BUB3, TRAP1, HSPA14, EEF1A1, PPP2CA, NDUFB9, XRCC5, ABHD10, FSCN1, ARIH2, PSMD6, IPO5, RAN, SRP9, RABGGTA, HSD17B10, PDCD6IP, NPM3, ATP5F1E, DRG1, ORC3, HNRNPL, DNLZ,
RPSA, GLS, GNPNAT1, AGK, OGDH, MTRF1, SLC25A22, BCS1L, THEM6, MCM7, ESYT1, HNRNPUL2, HNRNPF, CCT8, RARS1, HSPD1, WARS1, MARS2, FHL1, CUL1, ATAD3C, MRPL10, HDLBP, AUH, NXT2,
KPNA1, PPIB, HSD17B11, CPOX, LRBA, MED23, ALDH6A1, DGUOK, AGL, RPL11, GTPBP3, RHOT1, DDX39A, PGK1, RPS20, PPIA, PTCD1, HARS2, ANXA2P2, UBA6, NUP188, MRPS17, NME1, RPSA2, LYPLA2,
DHRS4L2, NDUFA10, PITRM1, ATP5PD, FAHD2A, PRDX6, SCCPDH, MRPL21, MYH9, RPL23, HSPA9, NT5DC1, ABCC10, PMVK, TARS2, QRSL1, IGF2BP1, WNK3, PCCB, RAB7A, TUBA1C, RPS17, CDK5RAP1, PPM1G, TM9SF3,
COQ3, PGRMC1, PLA2G4A, ECHS1, GMPPB, NIPSNAP2, RPS11, FKBP5, LRPPRC, CELF1, TTLL12, HCFC1, NDUFAB1, FLNA, CPSF3, MRPL58, TBCD, HNRNPA1L2, TPI1, SHB, MRS2, ANXA2, SAE1, VPS29, SF3B3,
RANBP1, TARDBP, AKAP1, AGPS, TSPO, SORD, RPLP0, MTA1, POLG2, HADHA, SLC25A11, MRPL46, UBE2D3, HPRT1, ACADVL, NSDHL, THEM4, VDAC3, ELP1, GMPPA, SPR, RBFA, PUF60, RPS27, MCM2,
CBR4, NDUFAF7, HSP90AA1, NTPCR, MPC1, CCZ1, MATR3, SUCLA2, MRI1, STXBP2, DLD, PSMC5, DNAJC11, GALK1, L2HGDH, AIFM1, GSPT1, LETM1, YARS1, ANGEL2, RFC1, WDR82, MRPL9, DDX23, MRPL50,
ATP5F1C, ADD1, RTCA, ACTB, EIF5A, AARS2, ALDH1B1, PKN3, GLYR1, ESD, PTCD3, SRPK1, FASTKD5, IDH3A, DDX6, HCCS, AFG3L2, HINT2, CTBP2, MTRF1L, ANP32B, PDHB, SPRR1B, DAP3, DRG2,
EMC1, KDELR1, MPC2, SEC24B, SRPRB, EIF3L, GRSF1, SDHC, GRK2, QTRT2, RECQL, CHORDC1, MDH2, CAND1, SUGP2, PFN1, ETFB, CNP, CPSF2, ZC3HAV1, IDH2, RPL36A, TRMT10C, DDX19A, CBR1,
NUCLEOLIN, MCU, ETFA, NMD3, EIF2S2, DHTKD1, NDUFS1, CFL1, EXOSC1, GNB1, HK1, RPL36AL, AFDN, HYOU1, PGM3, CUL3, POLR1B, POLD1, RPA2, STOML2, MOCS1, DMAC2L, KPNA3, RDH11, RPL13A,
NDUFAF5, CAMK2D, PRPF19, TBL2, ISCU, CCAR2, S100A7A, TOP1, VARS1, CAPN2, GNAS, OXSM, MYO6, RTN4IP1, PRIM1, DSTN, TUBG1, ATP5MF, HNRNPU, PRKCI, CSE1L, GNPAT, DHX15, MOGS, ALDH4A1,
COPA, CAD, GET4, RPS21, NARS2, CHERP, RAB34, PPIL1, CENPH, ERCC3, ARG2, AKR7A3, MRPL1, SF3A3, EIF3J, COMT, UBE2M, ACAT1, RHOT2, ANXA7, MCM3, HNRNPA3, CORO7, RMND1, HSP90AB3P,
FMC1-LUC7L2, PNPLA8, RPL7, EIF3E, DDX5, MRPS31, CARM1, CNN3, POLRMT, CCT2, EIF2S3, MTHFD1L, KRT6B, PTPMT1, DYNC1H1, GNAI1, PC, PTRH2, ALDH1L2, CTPS1, EIF3G, HNRNPH2, PYGL, ECI2, MRPL39,
FLAD1, AHCY, COPB2, PRKDC, XPNPEP3, EXOSC8, BLVRA, NDUFV1, DHX29, ANKRD17, ACADSB, SLC25A20, FLII, RBM25, SLC25A5, EIF2A, GNAI2, ALDH2, MYL6B, EPB41, SNRPB, GAPDHS, MRPL44, RANBP2, MAP1B,
EIF4E, ACSS1, DYNC1LI1, MCTS1, EFTUD2, XAB2, ACSL4, SAMM50, TM4SF4, FDX1, EIF3CL, GLUD2, C1QBP, DDX17, HACL2, RAB3D, IDH1, S100A8, SNRPD3, RRM1, USP5, USP7, PDSS2, VDAC2, RHOA,
UROD, PDLIM1, RNPEP, POLDIP2, TUBA1A, MRPS27, RPL27A, YWHAE, STAG2, TACO1, XPOT, PAK2, CCT3, HNRNPA0, NARS1, KYAT3, MRPS5, MCM6, ISCA2, DDX46, GUK1, RPL14, HSP90AB1, ABRAXAS2, NXF1,
RACK1, SACM1L, ATPAF1, MTA2, LAP3, ATP6V1A, RBM14-RBM4, PPA2, COTL1, CLPB, GSK3A, MRPL45, ENOPH1, PRKCB, GFM1, SAR1A, PSMC4, CLUH, FDPS, COPG2, SURF4, MCMBP, TRMT11, ERGIC3, YME1L1,
SLC30A9, RPL18A, DNM2, RNH1, SF3B1, EIF4G1, SHPK, DPH5, SHMT2, SBDS, DSG1, ANXA6, RPN2, ACLY, YWHAQ, OLA1, GPS1, AP2B1, RFC5, S100A7, ATP6V0D1, PSMD13, SPTLC1, SSRP1, PARP1,
GNB2, DUS2, PSMD11, ENO1, KRT6C, COPE, KPNA2, KARS1, LIAS, UQCRC1, SDHAF3, NDUFV2, MRPL54, FAF2, SLC25A13, RPN1, SUCLG1, CPNE3, DCLRE1A, PRPS1, LDHB, SLC1A5, SPAG9, KCTD12, RPL12,
MRPS7, WDR18, RPS4X, MYH10, EFHD2, CCT6A, NAE1, AP2A1, PRPF4, NADK2, MACROD1, PPIF, ATAD3A, LAS1L, XPO1, SEC23IP, SNTB2, PKM, DHX30, NUP160, SNRPD2, TFAM, VARS2, EIF3D, GART,
ARPC1B, HNRNPA1L3, RPS6KA3, FAHD2B, TMPO, EMC2, BRCA1, ACTR1A, RPP40, ETF1, TIMM50, PREP, IDH3G, RABGGTB, ATP2A2, HSP90AA4P, BRCC3, HSDL1, AKAP8L, TSFM, DHRS4L1, RAB9A, IMMT, MCM4, GRPEL1,
TMEM33, PREPL, KHSRP, RPL37AP8, TNPO1, ABCF1, ASCC2, ATP6V1C1, GATD1, ARPC1A, PMPCB, CSNK1A1, NDUFS6, SRM, STIP1, TUBB, ME2, AP1G1, MRPS11, ATP5F1A, NT5DC2, DYNLL1, GMDS, PDK2, FASTKD4,
MRPS24, HSPA4L, CPS1, TRIT1, HSD17B4, RANGAP1, NDRG1, SMAD9, IPO9, SERPINB6, RPL22, DLAT, RAP1B, ACTG1, EML4, HSPA1A, ADSL, GFM2, DHCR7, YWHAH, UPF1, MCCC2, ABCC1, PPME1, SCFD1,
RPL3, DCXR, SLC25A1, HNRNPR, BPNT1, NUP98, XRCC6, RPL32, MAD2L1, MYO1C, NPLOC4, RPL37A, KRT33A, GSTM3, FDXR, ATP5F1EP2, SPRYD4, SPTBN1, PAICS, VDAC1, SFPQ, MRM3, EMC8, SDHA, MTHFD2,
PSMD12, EARS2, ALDH18A1, NAMPT, LPCAT1, PGAM1, PTGES3, TEFM, PRPS2, SRSF4, PYCR2, WARS2, SUCLG2, CARS1, RPA1, NUP205, PDS5A, CLPX, PSME3, ELMOD2, RBM14, CSRP2, MMAB, DNAJA3, EIF4A1,
ERAL1, MOB4, NCBP1, MAP2K2, PDP1, SRSF7, ELAVL1, NAA50, EIF2S3B, NCKAP1, RUVBL1, EEF1G, ATIC, ANKFY1, AMOT, MTPAP, SMC4, MRE11, SLC25A3, MGA, DDX24, ATP1A1, PTBP1, RPS2, VCP,
MSH2, NT5DC3, RPS3, NOA1, EHHADH, PYCR1, EIF3C, NDUFA2, PGP, MTCH1, MTMR1, COPS4, RPL18, PLS3, NDUFA7, UBA2, PSMC2, EDC4, UBA5, MRPL19, NNT, OXCT1, PSPC1, ARF1, APEX1,
ATXN10, DPYSL2, STT3A, SUPV3L1, CS, ARF4, SNRPE, DDX1, KPNB1, RPS12, LYPLAL1, RPS8, HSD17B12, DDX42, UQCRC2, SEC63, ELAC2, UBE2E3, TLN1, SAFB2, TRAPPC4, MTIF2, RBM17, SRPRA, PMPCA,
MRPS35, DDX39B, ATP5PO, PAPOLA, FARSB, RPL9, SUGT1, EIF3A, SF1, MRPS18B, FXR1, SND1, KRT10, NUP155, PRDX3, CDC42, PRKACA, RPS14, RPS5, KPRP, LUC7L2, PES1, RAB10, POLG, TARS1,
EEF1A2, NOC2L, HSP90B2P, UAP1, ABCF2-H2BK1, TBC1D15, GLUD1, TMLHE, DPYSL3, FUBP1, FAM185A, PCK2, COPB1, CAPN1, PLPBP, MRPL38, RBM39, CSNK2B, DPYSL5, RPL5, PSMD3, DNMT1, SMC1A, TALDO1, PTPRF,
PPA1, PCBP2, KRT1, HSD17B8, MTREX, THG1L, CDK6, DARS1, MRPL16, DECR1, TUBA1B, TDP2, EIF3I, DHCR24, ACAN, THNSL1, NAP1L1, MGME1, CUL4B, CORO1C, LIMS1, ACAD9, RPUSD4, PRPF3, CHMP5,
NCAPG, HNRNPH1, SPTLC2, TIMM44, CAPZB, MTERF4, DBT, IPO7, FKBP4, TDRKH, RPL30, MIPEP, CCT5, VPS35, MRPS34, CCT4, EEF2, DCPH1, TMX1, MGST1, CKB, CEP350, PDE12, ARF5, ABCF2,
MRPL35, RPS3A, G6PD, KRT9, UBA52, THOC3, NSUN2, EZR, MVD, MRPL47, DNAJA2, GATC, EIF4G2, SLC25A10, UBA3, KDM1A, OCRL, UQCC2, EXOSC9, RAB23, STRAP, ACOT1, EDC3, ERLIN2, LTA4H,
AHCYL1, CDK16, AKR7A2, LONP1, MTX2, GLRX5, GTF2I, GSTK1, PFKP, AKR7L, SYTL4, DARS2, MAP4, U2AF2, HSDL2, NUDT9, ECH1, HIBCH, DDX3X, MTHFD1, EIF3B, HDHD5, PGD, SEH1L, RAB8A,
RPS15A, GSTP1, RPLP0P6, RPL8, SKIC3, S100A7P3, CYP51A1, PHYH, TXN, EIF2B1, NDUFS2, TEX264, GORASP2, MMUT, STRN, LDHA, UBAP2L, WDFY1, RPL4, RPL28, NUDT5, TPRKB, PRPF38A, DNM1L, SEC23A,
UMPS, RPS6, AIMP2, YWHAZ, MRPS10, CDC73, PPP1CC, PUS1, GNAI3, TST, RAP1BL, RCC1L, PRORP, HSPA8, SUPT16H, APRT, NIPSNAP1, ACOT7, VPS13B, HNRNPD, ASNS, RAC1, MEMO1, RPL36, PPTC7,
MRPL32, RAB2A, PPP1CB, AP2A2, HSP90B1, POLR2H, MRTO4, MRPS9, HNRNPM, RPL7A, GEMIN5, FOXRED1, DDX41, BABAM2, SNU13, MCM5, CSDE1, AAAS, FERMT2, USP39, ATPAF2, RPL24, THOC6, CACYBP, ALAS1,
MYO1D, PSMD1, NDUFAF4, AASS, RBM4, XPO5, ACAT2, HMGCS1, FECH, HNRNPK, ARCN1, DHX9, CPVL, PCCA, DDX21, GDI2, ADRM1, ZYX, NONO, RPAP3, CHCHD1, CPT2, GMPS, PNPT1, CRYZ,
VIM, HADHB, GDI1, OAT, GCSH, SYMPK, HAT1, CDC37, SDHB, MRPL24, GAPDH, GUF1, RAB21, GANAB, RCC1, YARS2, GLDC, SLC25A4, CFL2, RIF1, ELOC, EXOSC5, MYO5A, LSG1, RNMT,
TIGAR, COXFA4, RPS16, CCZ1B, TCP1, CC2D1A, PA2G4, FASN, CLIC1, HK2, MRPS30, GTPBP10, IARS1, NAA15, CDK4, MSRB2, AMPD2, ACO2, SLIRP, SFXN1, UCHL5, KRT6A, MCAT, RUVBL2, EIF3M,
PCBP1, HSPH1, IARS2, SERBP1, IRS4, MCCC1, PABPN1L, SNRNP40, ATAD3B, MRPL27, PCNA, MAPK3, RCC2, PPP2R1A, TAGLN2, RO60, NUP93, CLYBL, ABCE1, ADSS2, ATP2B1, SRP68, PDHA1, OSBP, VWA8,
NUDC, PCBP3, USP14, CEBPZ, JUP, ACSL3, PDPR, ZC3HAV1L, MTCH2, ALDOA, DHRS4, CYB5R1, FASTKD2, COLGALT1, UBE3A, UBE2E1, RPP30, KIF2C, HELLS, EEF1A1P5, LUC7L3, CAPZA1, LIMD1, PRMT1, ALDH7A1,
PRPF6, FMC1, EIF5AL1, RAB18, SNRNP200, PHGDH, TIPRL, IPO4, CLTC, CCT7, DIS3, FLG2, BCKDHB, XPO7, DFFA, LEMD3, CMTR1, ACOT2, RPL34, SEC13, KRT16, ATP2B4, BCLAF1, EPRS1, RFC4,
NUDT8, MRPL37, PAFAH1B1, PRPF8, COQ9, DUT, PSMA4, HSPA4, PHB1, MAT2A, GNA11, PSMD2, ADD3, HNRNPUL1, PLOD1, STXBP1, STIM1, TRIP13, MRPS22, KPNA6, JPT2, EIF2S1, ADAR, PGAM4, PFAS,
SMU1, FARSA, GTF3C1, SMPD4, CYC1, MRPL20, OSTC, EPB41L2, ALDH5A1, NUDCD2, PARK7, HNRNPA1, DSP, ZRANB2, ILK

Set: PMC9882296-media-5.xlsx-HEK-CysROx-CHX-gene EPHA3
Study: PMC9882296
